Disease: Lymphangioma, Cystic
Species: Homo sapiens
Database: DisGeNET, all sources
UMLS: C0206620
Class: Neoplastic Process

Score 0.3 or more (1):
NMNAT2

Score 0.1 to 0.3 (36):
- PTPN11 (protein tyrosine phosphatase non-receptor type 11)
- BRAF (B-Raf proto-oncogene, serine/threonine kinase)
- CHRNA1 (cholinergic receptor nicotinic alpha 1 subunit)
- CHRND (cholinergic receptor nicotinic delta subunit)
- CHRNG (cholinergic receptor nicotinic gamma subunit)
- COL2A1 (collagen type II alpha 1 chain)
- SLC26A2 (solute carrier family 26 member 2)
- KRAS (KRas proto-oncogene, GTPase)
- LBR (lamin B receptor)
- MUSK (muscle associated receptor tyrosine kinase)
- MYOD1 (myogenic differentiation 1)
- NRAS (NRAS proto-oncogene, GTPase)
- NUP88 (nucleoporin 88)
- MAP2K1 (mitogen-activated protein kinase kinase 1)
- RAF1 (Raf-1 proto-oncogene, serine/threonine kinase)
- RAPSN (receptor associated protein of the synapse)
- RASA2 (RAS p21 protein activator 2)
- RIT1 (Ras like without CAAX 1)
- RRAS (RAS related)
- SOS1 (SOS Ras/Rac guanine nucleotide exchange factor 1)
- SOS2 (SOS Ras/Rho guanine nucleotide exchange factor 2)
- LZTR1 (leucine zipper like post translational regulator 1)
- TRIP11 (thyroid hormone receptor interactor 11)
- MRAS (muscle RAS oncogene homolog)
- TGDS (TDP-glucose 4,6-dehydratase)
- KAT6B (lysine acetyltransferase 6B)
- DONSON (DNA replication fork stabilization factor DONSON)
- CEP55 (centrosomal protein 55)
- MCTP2 (multiple C2 and transmembrane domain containing 2)
- WDR35 (WD repeat domain 35)
- BLTP1 (bridge-like lipid transfer protein family member 1)
- TRAF7 (TNF receptor associated factor 7)
- IFT43 (intraflagellar transport 43)
- A2ML1 (alpha-2-macroglobulin like 1)
- ESCO2 (establishment of sister chromatid cohesion N-acetyltransferase 2)
- DOK7 (docking protein 7)

Score below 0.1, mostly text-mined (6):
- PDGFRB (platelet derived growth factor receptor beta)
- PIK3CA (phosphatidylinositol-4,5-bisphosphate 3-kinase catalytic subunit alpha)
- PTAFR (platelet activating factor receptor)
- RYR1 (ryanodine receptor 1)
- SRY (sex determining region Y)
- IL31RA (interleukin 31 receptor A)
